Organism: Homo sapiens
Source: Harmonizome dataset Reactome Pathways 2014
Set type: pathway

Genes (30):
- CALM1 (calmodulin 1)
- CNGA1 (cyclic nucleotide gated channel subunit alpha 1)
- CNGB1 (cyclic nucleotide gated channel subunit beta 1)
- FNTA (farnesyltransferase, CAAX box, subunit alpha)
- FNTB (farnesyltransferase, CAAX box, subunit beta)
- GNAT1 (G protein subunit alpha transducin 1)
- GNB1 (G protein subunit beta 1)
- GNB5 (G protein subunit beta 5)
- GNGT1 (G protein subunit gamma transducin 1)
- GRK1 (G protein-coupled receptor kinase 1)
- GUCA1A (guanylate cyclase activator 1A)
- GUCA1B (guanylate cyclase activator 1B)
- GUCA1C (guanylate cyclase activator 1C)
- GUCY2D (guanylate cyclase 2D, retinal)
- GUCY2F (guanylate cyclase 2F, retinal)
- METAP1 (methionyl aminopeptidase 1)
- METAP2 (methionyl aminopeptidase 2)
- NMT1 (N-myristoyltransferase 1)
- NMT2 (N-myristoyltransferase 2)
- PDE6A (phosphodiesterase 6A)
- PDE6B (phosphodiesterase 6B)
- PDE6G (phosphodiesterase 6G)
- PPEF1 (protein phosphatase with EF-hand domain 1)
- PRKCA (protein kinase C alpha)
- PRKCQ (protein kinase C theta)
- RCVRN (recoverin)
- RGS9 (regulator of G protein signaling 9)
- RGS9BP (regulator of G protein signaling 9 binding protein)
- RHO (rhodopsin)
- SAG (S-antigen visual arrestin)

Gene set: Inactivation, recovery and regulation of the phototransduction cascade
Link: http://www.reactome.org/PathwayBrowser/#/R-HSA-2514859
